Set: pdgf signaling pathway
Species: Homo sapiens
Database: Harmonizome dataset Biocarta Pathways
Description: PDGF signaling pathway plays an important role in the regulation of cell growth and survival. (Pathway Ontology, PW_0000297)
Link: http://cgap.nci.nih.gov/Pathways/BioCarta/h_pdgfPathway
Set type: pathway
Association: protein-pathway associations from curated pathways
Measurement: association by literature curation

Genes (26):
SHC1, PIK3CA, MAP2K4, PDGFA, FOS, CSNK2A1, PRKCA, STAT3, PIK3R1, RASA1, ELK1, HRAS, RAF1, SRF, STAT1, MAP3K1, SOS1, GRB2, PRKCB, JAK1, MAPK3, MAPK8, JUN, PDGFRA, PLCG1,
MAP2K1
